# cellular response to unfolded protein

Organism: Mus musculus
Source: miEAA, miRPathDB GO Biological process mature

microRNAs (1):
mmu-miR-33-5p
